Organism: Gallus gallus
Source: Gene Ontology annotations
Aspect: biological process
Evidence codes: IEA electronic annotation

Genes annotated directly (3):
- CARD9 (caspase recruitment domain family member 9): involved in, IEA
- GAPDH (glyceraldehyde-3-phosphate dehydrogenase): involved in, IEA
- MYO1F (myosin IF): involved in, IEA

GO term: antifungal innate immune response
An defense response against a fungus mediated through an innate immune response. An innate immune response is mediated by germline encoded components that directly recognize components of potential pathogens.
Identifier: GO:0061760
Parent terms: is a innate immune response; is a defense response to fungus
